Organism: Homo sapiens
Source: Harmonizome dataset DepMap CRISPR Gene Dependency
Set type: cell line
Association: gene-cell line associations by sensitivity of cell line to gene knockdown
Measurement: relative cell proliferation

Genes (216):
DNAAF11, LANCL2, SMAD3, FOSB, TGFBR2, C11orf24, LIFR, ITGA6, PTK6, TGFBR1, ZBTB1, CASZ1, HDLBP, JKAMP, LAT2, KTN1, PCIF1, NEK9, GEN1, DVL2, PHF2, SLCO3A1, JARID2, GMFB, PEX11A,
VEGFA, OPRPN, SLC13A3, ZNF547, SSR4, OGFR, RAPGEF1, ARHGAP5, ING2, GAB1, RTL1, ZNF512B, GIT1, SSR1, SOST, PLCB3, JAK1, PLEKHO1, DBF4B, FAM161A, MAPK14, RXRA, ZC3HC1, TMEM276, LKAAEAR1,
MIDEAS, AKIP1, ALG5, CEP57L1, SLC10A7, SIRT1, CFAP100, H1-1, KLHL20, DCAF15, SPINK5, WNT5B, ARID4B, CARD19, SERP1, SOS1, CCDC51, MIB1, ATOH8, ITGB4, TMX1, EPCIP, HSPA13, H4C16, GHR,
MASP2, TDP2, ITGB1, RAPGEFL1, SLC1A6, OR4C15, ZNF564, BIRC2, EZH2, GBP2, PPDPF, CADM2, BECN1, ATOX1, ATL1, RHBDD2, CASR, ZC3H6, GSAP, DCUN1D1, ANXA8L1, TUBA1A, EED, JUNB, MGA,
C16orf46, UCKL1, LEAP2, ATP8B2, TMEM165, RBM33, ZNF583, EXT2, DDHD1, OR10A2, IFNE, VPS26A, AOPEP, RARG, POC1A, FNDC11, TCIRG1, COXFA4L2, ISYNA1, PPFIA1, STAT3, SEMA4B, FAM217B, OR10V1, CSF1,
PTPDC1, EXOC4, DEFB131A, UVRAG, FSHR, SLC35B2, ANKRD52, NPBWR2, CDH4, SAMD10, CYTH3, TTYH3, PCGF1, EXTL3, CDKN1B, DCANP1, EGFR, PHF14, AKNA, MATN4, OR5D18, HDAC8, TPRA1, LMOD1, C16orf90,
SNCG, LGALS3, RABEP2, LYSMD2, H3C6, ACADSB, BBOF1, IFITM1, CXXC5, CYFIP1, FIS1, STT3A, PITRM1, GMEB2, CBX1, PPP2R2A, CNP, SPNS1, HES4, GCNT4, OR51A2, IL1B, TTLL5, ACER1, TMEM38A,
ZBTB25, NTSR1, ITGA10, TNRC6B, PHF13, RNF103, OR10H3, UGT2B17, RRAS, SMAD7, NBEAL1, LYPD3, SSR2, SPMIP10, KRTCAP2, PRKAR2A, MLIP, OR13A1, TSC22D1, COL20A1, ZFYVE27, ASCL5, BIRC7, SP3, MTMR3,
CDC50A, RBM45, LAP3, USP44, ZCCHC14, OTUD4, GALNT5, FAM114A2, TCFL5, BMP1, OR2H2, UROC1, OR6C68, LIX1L, CPAP, KIAA0586

Set: TE8
Esophageal Squamous Cell Carcinoma cell line (Cancer Dependency Map)
Link: https://depmap.org/portal/cell_line/ACH-000452
